Compounds and their targets, DGIdb
Organism: Homo sapiens
Each line gives the genes, then the name.

NTRK1 (TTD) -> N-arylmethyl-N-phenyl cyclic urea derivative 2
NTRK1 (TTD) -> PMID28270010-Compound-Figure16-a
NTRK1 (TTD) -> PMID28270010-Compound-Figure16-b-1
NTRK1 (TTD) -> Pyrazolo[1,5-a]pyrimidine derivative 18
NTRK1 (TTD) -> Pyrazolo[1,5-a]pyrimidine derivative 21
NTRK1 (TTD) -> Pyrazolo[1,5-a]pyrimidine derivative 23
NTRK1 (TTD) -> Pyrrolidinyl urea derivative 10
NTRK1 (TTD) -> Pyrrolidinyl urea derivative 2
NTRK1 (TTD) -> Pyrrolidinyl urea derivative 3
NTRK1 (TTD) -> Pyrrolidinyl urea derivative 4
NTRK1 (TTD) -> Bicyclic heteroaryl benzamide derivative 3
NTRK1 (TTD) -> Bicyclic heteroaryl benzamide derivative 4
NTRK1 (TTD) -> Bicyclic heteroaryl benzamide derivative 8
NTRK1 (TTD) -> N-acylpiperidine ether derivative 4
NTRK1 (TTD) -> N-acylpiperidine ether derivative 5
NTRK1 (TTD) -> N-acylpyrrolidine ether derivative 1
NTRK1 (TTD) -> PMID28270021-Compound-WO2010077680 103
NTRK1 (TTD) -> PMID28270021-Compound-WO2010077680 201
NTRK1 (TTD) -> PMID28270021-Compound-WO2010077680 803
NTRK1 (TTD) -> PMID28270021-Compound-WO2013009582Example76
NTRK1 (TTD) -> PMID28270021-Compound-WO2014078408Example1
NTRK1 (TTD) -> PMID28270021-Compound-WO2014078408Example26
NTRK1 (TTD) -> PMID28270021-Compound-WO2016054807Example112
NTRK1 (TTD) -> Pyrazolo[4,3-c]pyridine derivative 1
NTRK1 (TTD) -> Pyrrolo[2,3-b]pyridine derivative 1
NTRK1 (TTD) -> Pyrrolo[3,2-c]pyridine derivative 1
NTRK1 (TTD) -> Six-membered heterocyclic benzamide derivative 1
NTRK1 (TTD) -> Six-membered heterocyclic benzamide derivative 7
NTRK1 (TTD) -> CT 327
NTRK1 (TTD) -> Imidazo[1,2-b]pyridazine derivative 7
NTRK1 (TTD) -> N,N-bis(5-pyrazoyl)urea derivative 1
NTRK1 (TTD) -> PMID28270010-Compound-Figure17-1
NTRK1 (TTD) -> Pyrazolo[1,5-a]pyrimidine derivative 16
NTRK1 (TTD) -> Pyrazolo[1,5-a]pyrimidine derivative 19
NTRK1 (TTD) -> Pyrazolo[1,5-a]pyrimidine derivative 25
NTRK1 (TTD) -> Pyrrolidinyl urea derivative 11
NTRK1 (TTD) -> Pyrrolidinyl urea derivative 12
NTRK1 (TTD) -> Pyrrolidinyl urea derivative 7
NTRK1 (TTD) -> Thiadiazolyl carboxamide derivative 1
NTRK1 (TTD) -> Thiazole derivative 4
